Organism: Drosophila melanogaster
Source: Gene Ontology annotations
Aspect: biological process
Evidence codes: IGI genetic interaction; IMP mutant phenotype

Genes annotated directly (2):
- Spn42Dd (Serpin 42Dd): involved in, IGI with GNBP1 PMID:21576362; IMP PMID:21576362
- Pli (Pellino): involved in, IMP PMID:24632597

GO term: negative regulation of antifungal innate immune response
Any process that stops, prevents or reduces the frequency, rate or extent of an antifungal innate immune response.
Identifier: GO:1905035
Synonyms: down regulation of antifungal innate immune response; down-regulation of antifungal innate immune response; downregulation of antifungal innate immune response
Parent terms: is a negative regulation of innate immune response; is a regulation of antifungal innate immune response
Regulates: negatively regulates antifungal innate immune response
